# ZBTB43 (zinc finger and BTB domain containing 43)

Organism: Homo sapiens
Source: ChEA3 tissue library, breast
Content: genes co-expressed with the factor in samples of this tissue

Co-expressed genes (300):
MUC21, MTCYBP3, CENPC, CTLA4, RP11-2H8.4, CTC-543D15.1, LY9, UBA52P7, RP11-330L19.2, EEF1A1P21, RBM44, RP11-267J23.1, RP11-382J24.2, RP11-342M1.6, CYLC2, MTND6P18, BNIP3P38, MARK3P3, AC000374.1, RP11-434C1.6, DUTP1, RPL23AP30, HNRNPA1P73, LYPD8, RP5-934G17.6,
AHCYP8, XXBAC-B476C20.10, SPOCK2, BTF3P5, SBF1P1, RPL21P66, RP11-490K7.1, CYCSP38, OR4Q3, PHF13, MTR, ACTMAP, RP11-713H12.2, KRT18P32, ARIH1, RPL21P43, RP11-57C13.5, IMPDH1P4, CTC-458A3.1, ACSL6, MCTP2, PTH2, PCNPP5, CTD-2576F9.1, RP11-162A23.5,
AGGF1P1, TDRD3, AL365202.1, PPIAP16, CLEC19A, RPL31P7, RBBP8P1, RIPOR1, ZBP1, RP11-488L18.1, CALML6, RP11-380G5.3, FDPSP3, ARFRP1, SLC22A9, HNRNPKP2, AMY2A, TRAV8-2, AC010733.5, AC006335.11, PNPLA8, GAPDHP41, RPL31P59, IL9RP3, GXYLT1P6,
USH1G, GAPDHP67, SP140, RP11-366I13.3, FBXW12, MYL6P5, GAPDHP27, RP11-193E15.4, CTD-2014B16.2, RP11-278L15.6, LRRC47, RP3-468K18.7, UROC1, CTR9, RP11-777J24.1, ZNF90P1, RPL21P33, RP11-368J21.3, RP11-92K2.2, EEF1A1P20, RP11-368M16.3, SIGLEC14, AP000354.2, WFDC8, ZZEF1,
VN1R1, EEF1A1P26, PRKXP1, AMZ2P1, ADGRD1, CTB-50L17.2, ADCY10, PABPC1P7, RPL31P63, POU5F2, ALPK1, PTPN22, GNL1, DMRT1, EEF1A1P1, ANKRD7, HAUS3, HNRNPKP1, SPATA2P1, FTH1P4, PKD2L2, SNIP1, ALG1, PLK3, RP11-99A14.1,
MYL6P3, RP11-369K16.1, EEF1A1P8, TOX, EEF1A1P2, FAM216B, EEF1A1P24, DUXA, EEF1A1P22, CRB1, SBF1, RP11-203F10.6, HELB, CSRNP2, HSD17B8, ILRUN, RP11-1016B18.1, ZNF563, STK38, FOXI3, HLA-DQB2, OR13I1P, AC073052.1, DNAAF6, RGPD3,
IGHVII-28-2, RP11-613M5.2, KLF17, RDH8, RP4-742C19.12, EVI5, GAPDHP68, APELA, EEF1A1P3, TMEM169, RP11-339A7.1, ZC3H12D, RPL4P5, RP11-56B16.2, RP11-583F2.1, AC009414.1, ARRDC5, ZP2, RP11-118F2.2, CERKL, TNFRSF4, CTB-33G10.1, GAPDHP74, GAPDHP70, CRTAM,
IFT88, IFT22, ZNF969P, RPS26P28, RP11-48B14.1, FMO9P, CLNK, GLRA1, SRRM5, RP11-449H3.3, GPR65, HSPD1P6, CCR6, PBXIP1, GAPDHP71, CTD-2063L20.1, WHAMM, HSPA1L, EEF1A1P29, CEP85L, EEF1A1P16, DNTTIP2, EEF1A1P25, SPHK2, ZNF430,
JMJD1C, RAC1P2, GPR183, LCTL, ADAMTS20, KCNJ14, VWC2, MTCO3P21, GAPDHP64, ABCC1, ARL11, METTL8, CD40LG, ZNF669, F5, EEF1A1P38, CCDC66, PYHIN1, SLC16A10, TBC1D27P, EEF1A1P19, TMPRSS6, GAPDHP58, RPL4P1, BBIP1,
EOMES, EEF1A1P30, PPP2R5C, CCDC30, ZNF461, LRP2BP, NCBP3, MITD1, SAMD5, CCDC77, SPATA21, CREBRF, PPP1R15A, DYDC2, GAPDHP25, EEF1A1P4, ZNF268, HRH4, RP11-23J18.1, CCDC148, RP11-646I6.3, EEF1A1P14, TM2D1, PPHLN1, P2RX3,
AC007325.3, AC023491.1, ZNF181, GAPDHP2, MEIOC, ATP6V0A2, OPRM1, PABPC1P4, GAPDHP40, RP11-347C12.1, GAPDHP66, STPG1, IQCF3, ZNF780B, MTCO1P24, HEATR4, HLA-K, TNFRSF9, TAFA2, RP11-74M13.4, USP4, AC005086.1, AC073551.1, SMIM8, ITPRID1,
MAS1, RP11-159J3.1, ACOT11, AL049794.1, FTH1P23, TIAM2, KCTD18, IL12RB1, TRIM61, VSX1, HLA-G, RP11-483G21.3, KIAA1958, NDUFA5P1, UTS2B, USP9YP4, CTCFL, HLA-J, SMYD4, ANKRD12, ZNF470, PCBD2, ZNF225, NAT16, LRRC36
